L-methionine salvage
Escherichia coli K-12, Gene Ontology annotations

Any process that generates L-methionine from derivatives of it, without de novo synthesis.

Identifier: GO:0071267
Parent terms: is a amino acid salvage; is a L-methionine biosynthetic process
Aspect: biological process
Evidence codes: IEA electronic annotation

Genes annotated directly (2):
- metE (cobalamin-independent homocysteine transmethylase): involved in, IEA
- metH (cobalamin-dependent methionine synthase): involved in, IEA
